GO term: regulation of lipid catabolic process
Species: Danio rerio
Database: Gene Ontology annotations
Description: Any process that modulates the frequency, rate, or extent of the chemical reactions and pathways resulting in the breakdown of lipids.
Identifier: GO:0050994
Synonyms: regulation of lipid breakdown; regulation of lipid catabolism; regulation of lipid degradation
Parent terms: is a regulation of catabolic process; is a regulation of lipid metabolic process
Regulates: regulates lipid catabolic process
Child terms with annotated genes: regulation of triglyceride catabolic process (2); regulation of fatty acid beta-oxidation (4); negative regulation of lipid catabolic process (2); positive regulation of lipid catabolic process (2)
Aspect: biological process
Evidence codes: IEA electronic annotation

Genes annotated directly (1):
- si:ch1073-406l10.2 (si:ch1073-406l10.2): involved in, IEA

Further genes annotated to more specific terms (7):
- abhd5b (abhydrolase domain containing 5, lysophosphatidic acid acyltransferase b)
- apoc1 (apolipoprotein C1)
- cpt1aa (carnitine palmitoyltransferase 1Aa (liver))
- cpt1ab (carnitine palmitoyltransferase 1Ab (liver))
- etfbkmt (electron transfer flavoprotein subunit beta lysine methyltransferase)
- pnpla2 (patatin-like phospholipase domain containing 2)
- tysnd1 (trypsin like peroxisomal matrix peptidase 1)
